microRNA set: GAAGGUC
Species: Rattus norvegicus
Database: miEAA, miRBase Seed family mature

microRNAs (1):
rno-miR-493-3p
